# defense response to nematode

Organism: Arabidopsis thaliana
Source: Gene Ontology annotations
Aspect: biological process
Evidence codes: IBA biological aspect of ancestor; IDA direct assay; IMP mutant phenotype

A response to protect an organism from a directly detected or perceived external threat from a nematode or nematodes, which results in restriction of damage to the organism attacked or prevention/recovery from the infection caused by the attack.

Genes annotated directly (7):
- AT1G74360 (Leucine-rich repeat protein kinase family protein): acts upstream of or within, IMP PMID:28406987
- AT3G59930 (defensin-like protein): acts upstream of or within, IMP PMID:35161268
- AT4G16260 (Glycosyl hydrolase superfamily protein): acts upstream of or within, IMP PMID:22442414
- AT5G06730 (Peroxidase superfamily protein): involved in, IBA
- AtS40-3 (AtS40-3): involved in, IDA PMID:29378065
- PA2 (peroxidase 2): acts upstream of or within, IMP PMID:22212122 | involved in, IBA
- SNI1 (negative regulator of systemic acquired resistance (SNI1)): involved in, IMP PMID:18321188

Identifier: GO:0002215
Synonyms: physiological defense response to nematode
Parent terms: is a defense response; is a response to other organism
